# TFAP2E (transcription factor AP-2 epsilon)

Organism: Homo sapiens
Source: ChEA3 tissue library, pancreas
Content: genes co-expressed with the factor in samples of this tissue

Co-expressed genes (300):
CGAS, STIL, MYBL1, KRT32, ATP8B3, ARHGAP11A, ATF5, KIF4A, EXOSC10, CEP55, MCOLN2, MCM8, SNX18P7, CHEK1, EIF3B, KIF11, HJURP, RP11-564D11.3, PRC1, RRM2, C12orf56, ZNHIT6, DNA2, CARD18, TRIM60P18,
BUB1B, BUB1, TPX2, SGO2, CMTM1, FHL2, DNAAF5, HOXC12, SMC4, KIF23, RP11-55J15.2, TYMS, VIM, ERCC6L, SLFNL1, ECT2, OVOL3, PRAME, ZNF780B, PSMC4, RNF182, CNTROB, RP11-496I2.5, HENMT1, MT1L,
CABYR, GINS1, TMEM278, ANKRD63, FANCI, KNL1, ACOT12, PAXIP1, MELK, GATA2, HERC4, UBE2S, PUS1, RUMY1, RFLNB, ADORA2B, CYB5R2, CENPI, NCAPG2, DEPDC1, FBXO27, NUDT13, NPAS2, ELMOD1, OBSCN-AS1,
NUP107, CIP2A, HOXC11, KIF14, ZNRF2P2, GDF5, RUMY4, CEND1, PAF1, ALX4, NFYC, TLR6, DNMT1, DDIAS, UHRF1, HOXC13, RP11-216L13.21, BTG4, POLQ, EIF4A2P2, CDCA8, SLC35F2, TYSND1, ARL13A, WDR76,
FOXO1B, PRELID3A, HOXC10, FBXW11P1, NOLC1, TRERF1, HMX2, STK32C, KNTC1, DRAP1, CDCA5, BLM, ANLN, RAD54L, RP11-501C14.7, RGS20, NEMP1, AC114776.1, SRSF2, MYBBP1A, GAS2L3, KIF2C, GPIHBP1, PAK2, SPAG5,
KCTD5, CDCA7, FBL, PXN, NDE1, RP11-125H8.1, LRP8, NBPF8, PAX2, BRIP1, CBX3, HHIPL2, GJC1, TIMM50, ORC1, GEN1, DUXAP8, MSANTD2, HELLS, MSH2, FAM53A, DDX46, ARMC12, DPY19L2P1, WDR62,
MRGBP, RUMY2, RACGAP1, CTPS1, OTUB2, GPSM2, ZNF215, EZH2, NFE2L3, CTB-14A14.2, TOPBP1, TESMIN, RP11-126O22.1, SUPV3L1, RP11-71B7.1, ANAPC7, DDX43, PSRC1, E2F1, SNX18P13, TARBP1, TMEM156, HOXB7, AC090505.5, CHRNA10,
PRIM2, AC004840.8, PPRC1, B4GALNT1, HPCAL1, HNRNPA2B1, USP32P3, BUB3, UTP14A, ZMYM1, AC010900.2, FIGNL1, NUP43, AFAP1L2, SUPT5H, CIT, KREMEN2, MED29, AKT2, DBF4B, RP11-23J9.7, NDC1, FAM81A, NASP, SBK3,
TEDC2, RHOG, LMNB1, TBX1, SPDL1, HASPIN, HMX3, TRIP13, SLC9A5, NDC80, PRR35, NOL9, CDC7, CHEK2, CENPA, MAP3K14, HOXC6, NOC2L, ZNF878, NCAPG, TACC3, MCIDAS, AVPR2, DNAJC9, BIRC5,
ZNF280C, U2AF2, TTK, TRIM65, DLGAP5, RPS16, ANKRD13B, AC008427.2, PKMYT1, ASS1P12, ITPRIPL1, NUCLEOLIN, E2F2, PTPN14, KIF15, FBXO17, ULK4P1, BNIP3P11, P2RX5, NRIP3, OOEP, CENPH, DBF4, CD109, WT1,
NDUFB4P11, DLX4, SHCBP1, CCDC137, KIF18A, NFKBIB, SPDYE20P, PHLDA1, SAMD4B, NEU3, RP11-326C3.16, EIF3K, CKAP2L, HNRNPA3, VAX1, NCAPH, AURKA, NFAT5, CAPN11, NR2C1, ZWILCH, MRE11, PIF1, SH2D5, PABIR2,
KRT8P12, NOC3L, FAM43A, PIAS3, ZNF239, ANXA2R, RP11-146E13.5, QTGAL, DUX4L9, ELF4, PCYT1A, PARPBP, HOXA11, TMEM41B, ARL4C, KIF18B, RP11-767N6.2, NSUN2, BARX1, IL31RA, TMPO, MGAT5B, KIFC1, PHLDA2, TCAM1P
